IRF8
Homo sapiens, Harmonizome dataset ChEA Transcription Factor Targets

interferon regulatory factor 8. Interferon consensus sequence-binding protein (ICSBP) is a transcription factor of the interferon (IFN) regulatory factor (IRF) family. Proteins of this family are composed of a conserved DNA-binding domain in the N-terminal region and a divergent C-terminal region that serves as the regulatory domain. The IRF family proteins bind to the IFN-stimulated response element (ISRE) and regulate expression of genes stimulated by type I IFNs, namely IFN-alpha and IFN-beta. IRF family proteins also control expression of IFN-alpha and IFN-beta-regulated genes that are induced by viral infection. [provided by RefSeq, Jul 2008] (NCBI Entrez Gene Database, 3394)

Link: http://www.ncbi.nlm.nih.gov/gene/3394
Set type: transcription factor
Association: target gene-transcription factor associations from low-throughput or high-throughput transcription factor functional studies
Measurement: association by data aggregation

Genes (971):
AAAS AASDH ABCB7 ABCD1 ABHD14B ABHD2 ACAD8 ACAD9 ACOX3 ACP2 ACSL5 ACTB ACVR2A ACY3 ADAMTS2 ADAMTS6 ADAR ADCK5 ADCY7 ADD2 ADH6 ADORA3 ADTRP AEBP2 AFF3
AGBL5 AIF1 AKAP1 AKAP13 AKR1B1 ALDH3B1 ALG9 ALS2 AMIGO2 AMY2A AMZ2 ANAPC1 ANG ANKFY1 ANKMY1 ANKRD24 ANKRD42 ANKRD54 ANKUB1 AP1S3 AP2B1 APCS APOA2 APOBEC3B APOL1
APOL2 APOL3 APOL6 APTX ARHGAP22 ARHGAP25 ARHGAP30 ARID1A ARID4B ARID5A ARID5B ARL10 ARL6IP1 ARMC2 ARMC5 ARMC8 ARMCX3 ARMCX6 ARNT ARPP21 ARSK ASGR2 ASPA ASS1 ASTL
ASXL1 ATAD1 ATAD2 ATAD2B ATF6B ATG2B ATOX1 ATP10D ATP5MG ATP6V0A1 ATP6V1G3 ATRX ATXN7L1 AURKB AZI2 B2M B3GNT2 BANK1 BARD1 BAZ2B BBOF1 BBS12 BCAP31 BCAR3 BCL2A1
BCL9L BCO2 BCOR BEND6 BHLHE40 BID BIN2 BIRC2 BLNK BLTP3B BRCA1 BST2 BTAF1 BTC BTK C21orf91 C2CD2 C2CD2L C2orf80 C8orf33 CA7 CAB39L CABYR CAP1 CAPN5
CAPZA2 CARF CARHSP1 CARM1 CASKIN2 CASP1 CASP7 CASP8AP2 CASP9 CASS4 CBL CBLN3 CCDC106 CCDC122 CCDC126 CCDC167 CCDC191 CCDC61 CCL5 CCNG2 CCRL2 CCT6B CD164 CD274 CD37
CD40 CD52 CD53 CD68 CD69 CD74 CDC26 CDC42SE1 CDCA7 CDKN2C CELF2 CENPA CEP120 CEP20 CEP83 CFAP43 CFLAR CHMP1B CHORDC1 CHRNA6 CIAO2A CIITA CIPC CITED2 CLASP1
CLDN10 CLEC12A CLEC1A CLEC6A CLEC7A CLEC9A CLECL1 CLN8 CLSPN CNP COPA COPB1 COTL1 COX14 COX15 COX16 COX18 COX7B CPAP CPQ CPSF2 CR1L CREM CRIPT CSF3R
CSNK1A1 CSTA CSTF2T CTPS2 CTRL CTSB CTSD CTSO CTSS CTSZ CUTC CXCL10 CXCR5 CYBB CYBC1 CYP46A1 CYP4F2 CYP4V2 CYSLTR2 CYTIP CZIB DAPP1 DBF4B DCLRE1C DCTN5
DDX21 DENND2A DENND4B DGKA DGLUCY DHRS4 DHX58 DIDO1 DKK3 DMPK DNAJA2 DNAJB6 DNAJC10 DNAJC16 DNAL1 DNMT3A DNPEP DPAGT1 DTWD1 DTX2 DTX3L DUSP2 DUSP28 DYNLL2 EBAG9
EBPL EDEM1 EEF1B2 EFCAB14 EHD1 EIF2S1 EIF4A2 EIF4ENIF1 ELF1 ELF4 ELL3 ELMO1 ELP3 EMP3 EN2 ENO4 ENTPD1 ENTPD5 EPHA2 EPSTI1 ERAP1 ERAP2 ERCC6L ERH ERP29
ESYT1 ETS1 ETV1 ETV3 ETV6 EXOC2 EZR F2RL1 F8 FAM111A FAM117B FAM149B1 FAM168A FAM76B FANCF FARS2 FASTKD3 FBXO17 FBXO36 FBXO39 FBXO43 FBXO8 FCRLB FDFT1 FGD2
FGFR1OP2 FKBP11 FKTN FLT3LG FMC1 FPGT FREM2 FTL FUNDC2 FXYD7 FYRD1 GABARAP GABPB1-IT1 GABPB2 GADD45G GANC GBP1 GBP2 GBP3 GBP4 GBP5 GBP6 GBP7 GDA GEM
GEMIN7 GGPS1 GIMAP6 GINS3 GNA13 GNAZ GNB2 GNL3L GOLT1B GORASP1 GPR150 GPR18 GPR68 GPR88 GRAMD2B GRINA GRIPAP1 GRK5 GRN GSAP GSKIP GTF3C5 GTF3C6 H1-1 H2AC11
H2AC14 H2AJ H2BC17 H2BC26 H3C1 H3C11 H3C2 H3C3 H3C8 H4C1 H4C14 H4C16 H4C8 HAX1 HELB HERC1 HERC3 HERPUD1 HES7 HEXA HEXD HEXIM2 HILPDA HINT1 HK1
HK3 HLA-A HLA-B HLA-C HLA-DMB HLA-DRA HLA-G HLX HMGB1 HMGCL HMOX1 HOXA1 HOXC10 HOXC8 HRH4 HSD17B4 HSDL2 HSP90AB1 HTATIP2 HTR2C HTT HUS1 IDE IFI35 IFI6
IFIH1 IFIT1 IFIT2 IFIT3 IFIT5 IFNB1 IFNLR1 IKZF3 IL12RB1 IL18R1 IL6R INHBA INIP INTS12 INTS13 IRAG2 IRF2 IRF2BPL IRF4 IRF5 IRF7 IRF9 IRGM IRX3 IRX5
ISCU ISG15 ISG20 ITGA10 ITGA5 ITGB1 ITGB3BP ITPKA IVNS1ABP JAML JDP2 JTB KARS1 KATNA1 KCNMB4 KCNQ5 KDM3A KDM5A KHDRBS1 KHNYN KIF27 KLF12 KLF7 KLHL14 KLHL38
KMO KREMEN2 KYNU LAMP1 LAPTM4A LBR LDHC LDLRAD4 LGALS8 LIG4 LIPA LMO2 LNPEP LOC390760 LOC554174 LPXN LRCH1 LRRC27 LSG1 LSP1 LSR LTBP1 LY86 LYAR LYRM7
LYZ M6PR MACIR MAD1L1 MAD2L2 MADD MAN2B2 MARCKS MARCKSL1 MARF1 MAST3 MAT2B MCRS1 MCUB MEF2C MEF2D MEIG1 METTL4 MEX3C MGAT1 MGAT5 MIS18A MITD1 MLKL MLLT10
MMD MNT MOG MOV10 MPEG1 MRPL13 MRPL3 MRPL30 MRPL32 MRPL55 MS4A1 MSH3 MST1 MST1R MTBP MTFP1 MTM1 MTMR2 MTRF1 MX2 MXD1 MYBL1 MYL4 MYO1C MYO6
MZF1 N4BP1 N4BP2L1 N4BP2L2 NAA16 NAAA NABP1 NADK NAE1 NAMPT NAP1L3 NAPA NAPSA NAT2 NBN NBR1 NCF1 NCF4 NCKAP1 NCKIPSD NCLN NCSTN NDE1 NDUFS1 NDUFS7
NECAP1 NECAP2 NEDD4 NEK8 NFKB1 NFKBIZ NIF3L1 NLRP3 NMI NMNAT1 NOD1 NOL4L NOSIP NOTCH1 NR1H3 NSD1 NUB1 NUDT13 NUDT9 NUF2 NUP160 NVL OAS1 OAS3 OCSTAMP
OR10Q1 OR2V1 OR4C6 OR5I1 OR5J2 OSBPL3 OSBPL9 OTUD7B OXSM P2RY10 P2RY12 PAN2 PARP14 PARP8 PARP9 PATJ PCDHGB4 PCDHGC4 PCDHGC5 PCGF5 PCNA PCNX4 PCYT1B PCYT2 PDCD11
PDHA2 PDLIM2 PECAM1 PER1 PEX12 PEX13 PFKP PGAP6 PGGHG PGM2L1 PHF11 PHF23 PHGDH PI4KA PIK3R3 PIKFYVE PLD4 PLEC PLEK PLEKHM3 PLSCR3 PML PNKD PNPT1 PNRC1
PNRC2 POLD4 POLN POU2F1 PPFIBP1 PPFIBP2 PPIL3 PPM1K PPM1M PPP1R11 PPP1R15B PPP1R9B PPT1 PRCP PRDX6 PREPL PRKN PRKRIP1 PRRG2 PRRX1 PRSS2 PSAP PSD4 PSMA2 PSMA3
PSMA5 PSMB10 PSMB8 PSMB9 PSME2 PTBP3 PTCH1 PTK2 PTPN18 PTPRC PTPRJ PUS10 PUS7 PXK PYM1 QTRT2 RAB11B RAB21 RAB2B RAB3IP RAB8B RABGAP1L RABGGTA RAD51B RAD54B
RAD9A RAF1 RAPGEF6 RBBP9 RBCK1 RBM12B RBM43 RBMX RCHY1 RECQL5 RESF1 RETREG3 REXO4 RFX4 RFX5 RGS2 RHEBL1 RHOBTB1 RHPN2 RIGI RINL RIT2 RNASE4 RNF114 RNF123
RNF141 RNF144B RNF216 RNF31 RNPEPL1 RO60 RORB RPL27A RPL36A RPL4 RPS14 RPS20 RPS26 RPS3 RREB1 RTP4 RUBCNL RUFY3 RUNX1 RXFP4 S100A10 S100A13 S1PR2 SAMD9 SAR1B
SASH3 SCAMP1 SCAMP4 SCD5 SDSL SEC23B SEC24A SECTM1 SELENOW SEM1 SERPINA9 SF1 SF3A3 SH3BGRL SHLD1 SHTN1 SIN3A SIRT6 SKIDA1 SKIL SLA SLC10A7 SLC12A6 SLC15A3 SLC17A5
SLC23A2 SLC25A1 SLC25A19 SLC25A30 SLC25A39 SLC2A5 SLC2A6 SLC30A5 SLC37A2 SLC39A10 SLC39A9 SLC5A12 SLC9A8 SLCO5A1 SLFN13 SLITRK1 SLURP1 SMCR8 SMG1 SMG7 SNX1 SNX10 SNX30 SOCS1 SP100
SP110 SPAG9 SPG21 SPIB SPMAP2L SPOP SPRED2 SPTBN1 SPTLC3 SRP54 SRPK2 STAMBPL1 STAT1 STAT2 STOML1 SUGCT SUN3 SUV39H2 SYN3 SYT1 SYTL1 SYVN1 TAGAP TAP1 TAP2
TAPBP TAPBPL TARS2 TAS2R38 TASL TBC1D1 TBC1D4 TBK1 TBX1 TCEA1 TCF3 TCOF1 TCP1 TEFM TERF2IP TFAP2A TFF1 TGFB2 THAP12 THYN1 TICAM2 TIMMDC1 TLCD1 TLN1 TLR4
TLR6 TLR9 TM6SF1 TMBIM4 TMED7 TMEM116 TMEM131L TMEM140 TMEM151A TMEM168 TMEM18 TMEM229B TMEM266 TMEM268 TMEM39A TMEM50A TMEM62 TMEM67 TMEM87A TMT1A TMX3 TNFRSF13B TNFRSF1B TNFSF10 TNFSF13B
TOB2 TOMM40L TOP3A TOR1AIP1 TOR1AIP2 TOX4 TP53 TPGS1 TPRA1 TPST1 TPT1 TRA TRAF1 TREM2 TREX1 TRIM17 TRIM21 TRIM25 TRIM26 TRIM34 TRIM38 TRIM41 TRIM5 TRIM56 TRIP12
TSEN54 TSLIG3B TSPAN14 TSPYL4 TSSC4 TTC21A TTC5 TTK TUBA3C TUBA3E TUBB3 TUT4 TUT7 TWF2 TXN2 UBA7 UBALD2 UBC UBE2I UBE2L6 UBE2V1 UBL7 UBXN11 UCHL5 UCP2
UFC1 UMODL1 USF1 USO1 USP18 USP44 USP6NL UTS2B UVRAG VARS2 VEZF1 VGLL4 VPS13C VPS25 VPS26A VPS54 WASF1 WASHC4 WASHC5 WBP4 WDFY4 WDR11 WDR12 WDR45 WFDC5
WIPF1 WRAP53 WSB2 XCR1 XDH XPO6 XRCC5 XRN1 YIF1A YPEL5 YWHAG ZBP1 ZBTB32 ZC2HC1A ZC3H10 ZC3HAV1 ZCCHC7 ZCWPW2 ZDHHC17 ZDHHC6 ZEB2 ZFHX4 ZFP91 ZFX ZFYVE26
ZKSCAN5 ZMYND11 ZNF143 ZNF180 ZNF22 ZNF263 ZNF296 ZNF385A ZNF394 ZNF41 ZNF490 ZNF565 ZNF608 ZNF667 ZNF830 ZNG1A ZPBP2 ZSCAN12 ZSWIM1 ZUP1 ZWILCH
